Compound: THIRAM
Species: Homo sapiens
Database: Probes & Drugs

Targets (38):
- BBOX1 (gamma-butyrobetaine hydroxylase 1): biochemical pActivity 4.47
- FBP1 (fructose-bisphosphatase 1): covalent; biochemical pActivity 5.64
- EHMT2 (euchromatic histone lysine methyltransferase 2): biochemical pActivity 6.26
- LMNA (lamin A/C): biochemical pActivity 6.0
- ALOX15 (arachidonate 15-lipoxygenase): biochemical pActivity 6.9
- KDM4E (lysine demethylase 4E): biochemical pActivity 4.55
- MAPK1 (mitogen-activated protein kinase 1): biochemical pActivity 4.6
- HSP90AA1 (heat shock protein 90 alpha family class A member 1): biochemical pActivity 5.11
- GLMU: biochemical pActivity 4.05
- LOXL4 (lysyl oxidase like 4): cellular pActivity 6.75
- ALOX12 (arachidonate 12-lipoxygenase, 12S type): biochemical pActivity 5.6
- REP: biochemical pActivity 7.3
- FFP: biochemical pActivity 5.45
- HPGD (15-hydroxyprostaglandin dehydrogenase): biochemical pActivity 6.08
- PF3D7_1443900: biochemical pActivity 5.4
- ALDOA (aldolase, fructose-bisphosphate A): biochemical pActivity 4.2
- LOXL2 (lysyl oxidase like 2): cellular pActivity 6.77
- EHMT1 (euchromatic histone lysine methyltransferase 1): biochemical pActivity 5.96
- MGLL (monoglyceride lipase): covalent; biochemical pActivity 6.01
- CYP3A4 (cytochrome P450 family 3 subfamily A member 4): biochemical pActivity 4.8
- MEN1 (menin 1): biochemical pActivity 4.65
- LOX (lysyl oxidase): cellular pActivity 5.98
- ALDH2 (aldehyde dehydrogenase 2 family member): biochemical pActivity 6.5
- FBXO3 (F-box protein 3): biochemical pActivity 4.65
- HSD17B10 (hydroxysteroid 17-beta dehydrogenase 10): biochemical pActivity 6.1
- FAAH (fatty acid amide hydrolase): covalent; biochemical pActivity 4.35
- RORC (RAR related orphan receptor C): biochemical pActivity 6.05
- PKM (pyruvate kinase M1/2): biochemical pActivity 4.85
- NPSR1 (neuropeptide S receptor 1): biochemical pActivity 7.42
- LEF: biochemical pActivity 5.0
- JAK2 (Janus kinase 2): inhibitor; cellular pActivity 6.65
- HTT (huntingtin): biochemical pActivity 6.0
- LOXL3 (lysyl oxidase like 3): cellular pActivity 6.96
- MAPT (microtubule associated protein tau): biochemical pActivity 5.57
- KMT2A (lysine methyltransferase 2A): biochemical pActivity 4.65
- ALDH1A1 (aldehyde dehydrogenase 1 family member A1): biochemical pActivity 7.0
- AMPC: biochemical pActivity 4.1
- MDM2 (MDM2 proto-oncogene): biochemical pActivity 6.75
